# LIN28A (lin-28 RNA binding posttranscriptional regulator A)

Organism: Homo sapiens
Source: ChEA3 tissue library, muscle
Content: genes co-expressed with the factor in samples of this tissue

Co-expressed genes (300):
TLX1, SALL4, GFRA3, SLC39A2, URAD, NUAK2, PAX2, IGDCC3, REN, SELENOV, LIN28B, NR0B1, DNMT3B, FAM163B, KIF5C, HOXB8, KCNQ2, TRIM71, WDR86, MCHR1, EFNA2, HOXD12, GALNT8, CDX2, KDR,
CELSR3, ENTPD3, SALL3, EVX1, FERD3L, SP6, PRAC2, IL2RB, FREM1, SULT1C4, BNIP3P9, TUBB2B, TEX13B, CRHBP, ABCA4, GPR20, GULP1, PELI1, EVX2, KIF26A, ENTREP2, SLC7A3, UNC5C, CYB5A, HTR1E,
CNTNAP2, NUDT10, FIGNL2, PRTG, LTB, PRAC1, LIMD2, GNG8, TVP23C-CDRT4, ASIC2, SEPTIN6, DSC2, LINGO1, CRB2, SSC4D, TERF1, HOXB9, HIC2, PABPC1L2B, PLPPR5, RSPO4, IGLON5, ELFN1, TBX4, PDZD4,
SULT4A1, SLC22A2, COL26A1, MDK, SERPINB9, ZNF697, ATF3, ZDHHC22, UNC5A, FOXP4, IGF2BP1, HOXA1, AFAP1L2, TLE3, PRMT2IP, TMEM88, LEF1, DSG2, C18orf54, TBXT, MERTK, ARID3A, RP11-185O21.1, HSP90B1, E2F5,
GGT1, SH3BP1, HOXD11, LAMC3, ZIC3, CCNB1IP1, LRFN5, HMX1, SPIN4, TNFSF15, LRRC75B, REM2, TMEFF1, RPRM, KCNK5, APBA2, FOXA3, TRAFD1, UGT3A2, INAVA, PHF21B, NTRK2, MDFI, SINHCAF, RPL29P19,
TENM4, FBN3, ZSCAN10, GPR19, BIK, DLG4, PRR35, NR6A1, BLMH, RSPO2, CTAGE3P, TTLL4, ARSL, ADAMTS20, FSCN1, AC009014.3, ATP12A, INPP5F, ATP7B, KCNMB4, VANGL2, AC243790.1, C20orf96, MSANTD3-TMEFF1, LPAR2,
CNTFR, DPPA2, CYP26A1, SPRY4, NLGN4X, DLL3, ETS1, TDO2, AP000344.4, CBX2, TSPAN18, BAMBI, N4BP2, NRP2, SLC32A1, ELOVL2, TIAM1, MEIS3P2, LINGO2, LYN, PMP22, CCDC178, ARID3B, F2RL1, FEV,
FLNB, SLC5A4, CTBP2, FLT1, ACP3, MMP28, CCDC33, APCDD1, NDNF, THSD7B, TEK, FLRT3, RP11-757F18.3, HOXB13, PTPN13, MTA3, LMX1B, ZNF726, RCOR2, NID2, CPXM1, FZD10, GPR63, RP13-726E6.2, MYO6,
AKAP4, ALOX15, MICU3, ROBO2, STRA6, TTLL8, PLEKHG3, CASK, SPECC1, KRT8P30, CLIP2, CD24, RP11-420K14.3, HNRNPA1, ARSI, TFAP2C, ADARB2, BHLHE23, COLEC12, CCKBR, FGFR2, GUCA1A, ARHGEF3, ST6GALNAC3, SHISAL2B,
PLEKHA8, FAM89A, ALX1, GATA3, EPHA2, MAD2L2, STAR, TBX3, HOXA13, RP11-736N17.11, PGGHG, GDAP1L1, RERG, MSX1, NINL, KIF21B, FLI1, EFNA4, NYAP1, DPY19L3, CRABP2, SALL1, C2CD4C, DDIT4, SYT10,
TCF7L1, COL4A6, EFNA3, NRG3, ZNF391, ZNF496, SLC16A9, B4GALT6, NRM, ZNF516, CHSY1, HMGA1, NET1, ADCY8, SNRPA, HMGA2, NAT2, BPNT2, ADD2, SEPTIN3, SOX14, EPOP, HS3ST3B1, GAD1, TSHZ1,
HAND1, MEX3A, ASXL3, ETV3, KDM1A, BAHCC1, YY1P2, EFNB1, BBC3, QPRT, CSRNP1, EIF3E, NBPF8, RP11-361A23.2, MACROH2A2, L1CAM, KDM2B, NKX3-1, GREB1, CPNE2, NHLH2, TUB, TRIM6, BAIAP2L1, CDH24
